response to molecule of fungal origin
Rattus norvegicus, Gene Ontology annotations

Any process that results in a change in state or activity of an organism (in terms of movement, secretion, enzyme production, gene expression, etc.) as a result of a stimulus by molecules of fungal origin such as chito-octamer oligosaccharide.

Identifier: GO:0002238
Synonyms: response to fungus associated molecule
Parent terms: is a response to external biotic stimulus; part of response to fungus
Child terms with annotated genes: detection of molecule of fungal origin (1); cellular response to molecule of fungal origin (5)
Aspect: biological process
Evidence codes: IDA direct assay; ISO sequence orthology

Genes annotated directly (4):
- Slc22a19 (solute carrier family 22, member 19): involved in, IDA PMID:19538982
- Clec7a (C-type lectin domain containing 7A): acts upstream of or within, ISO
- Tlr2 (toll-like receptor 2): acts upstream of or within, ISO
- Myd88 (MYD88, innate immune signal transduction adaptor): acts upstream of or within, ISO

Further genes annotated to more specific terms (4):
Btk Klrh1 Scimp Syk
